Set: testicular cell line
Species: Homo sapiens
Database: Harmonizome dataset TISSUES Text-mining Tissue Protein Expression Evidence Scores
Set type: tissue
Association: protein-tissue associations from automated text-mining of biomedical literature
Measurement: association by text-mining

Genes (1127):
TPM3 TSPAN16 RHO GATA4 RARS1 BANF2 TPM1 MEOX1 MUC21 JUN AMHR2 ASCL1 NEUROD2 MEF2C GDF3 HOXA1 TPM4 NANOG CTU2 FUT4 HOXB1 NIF3L1 STAR CYP26A1 FOS
GJA1 FGF4 ZFP42 PAGR1 COX7A2 GPR176 BMP4 MC4R FAM177A1 CRABP1 NKX2-5 WNT3A MYOD1 MC3R DAB2 VCL FSHR SLC11A1 HOXA5 WNT1 CNOT8 JDP2 RARG PAX3 MC1R
PINX1 NDN AFP SOX2 NEUROG1 NES PYCARD FN1 RARA HOXD4 NEUROD1 MNX1 CTNNB1 ETV4 SPATA33 GLI2 TP53 ACTG1 NID1 RARB TF POU3F2 NR5A1 MORN1 PHC1
RBP2 SLC37A1 CREB1 PLG B4GALT6 CDH2 HNF4A RXRA CLDN6 CDK12 CLU OTOP3 ACTB OTOP2 TJP1 CD81 CDH1 AR RESF1 HOXB2 GATA6 ZNF474 NR6A1 TPM2 SP1
BDP1 PRDM12 ZNF202 INHA ZNF536 LRP2 YY1 TIMM22 H1-0 SOX9 TAF1A REST GLRA3 ZFP57 NR5A2 SRY GPAA1 OCLN TRIM60 UTF1 ZFHX3 CHRNA4 MEF2A ADRB2 TAF1C
GLRA1 CD82 ESR1 SMARCA4 THBD ODF2 DVL3 RNF4 SNW1 ATP8A1 TFIP11 ARMCX2 MYH6 MAP2 EMB PEBP4 MYEF2 MYOG PFKFB4 CD9 PLA2G2F FOXC1 KRT18 ACTL6A AJUBA
ZNF451 SOX6 CFAP20 RGS8 PRTN3 PSEN1 TCF3 HSD3B1 SEC61A1 OSBPL7 CASP3 NCOA3 CREBBP NRIP1 DNMT3B ASB5 PSPC1 SCAMP5 CBX5 CRABP2 SLC11A2 MTREX TIMM50 WNT5B LGALS4
DYRK4 ZNF461 EP300 PAQR6 NR2F1 NEUROG2 CELF2 ULK3 UBE2B SHH LAMA1 INSL3 CDK13 MBOAT2 RNF10 CTDSP1 ABCB1 GLB1 TAS2R16 KLF9 MC2R AXIN1 MECOM TAF10 NR0B1
STT3A H3-7 KLF10 ETS1 CD53 HRAS GJB2 TH H3-3B H3-3A RETSAT TRHR TGFB1 QRSL1 USP44 LYRM1 ORAI3 LGALS7 NUDT21 PREPL ILKAP CFTR PLAT EVX2 SOX30
FOXQ1 BICC1 CMTM3 ABTB1 PAQR5 MEX3D CAVIN3 WNT3 CLIC6 CCNL2 ALPP TJP2 CHRNA2 HDAC9 MTF2 HNF1B JUND MAZ RHOXF1 ST3GAL6 DNAH8 REL EYA2 BMP2 SYVN1
GTF2B XPO4 AFDN WT1 GBX2 ELF3 DNMT1 CCR5 ADAM23 FABP3 LAMC3 TSPAN1 SRC PCGF1 COL4A1 ALPG ALPL PAX6 BDKRB2 GFAP AMH IFT122 DIXDC1 CBX3 DBI
OPRM1 EPB41L4A SCAMP2 CDK2 OTX2 IGF2BP1 SAP18 SMAD6 POU3F3 CD37 FRS3 NR2F6 HDAC3 SSBP3 G3BP1 ATRN HHLA1 ASXL1 DDIT3 TJP3 NGF STRA8 CLDN7 COPS2 CTNNA2
CLMP TUBA1A SP3 GRIK1 GPAT2 SEPTIN10 ST6GALNAC3 GSTM2 CDK5 BCO2 WNT9B CFB FGF1 SLC10A2 MSN ST8SIA4 OSBPL3 ACVR2B CDC42 CDX1 NR2F2 ULK2 FOXL2 FRMD7 ID1
SERPINH1 ZHX1 GTF2F1 BAP1 LAMP1 DUOXA1 KDM6B SHBG GRIA2 AKAP11 ACTN1 BOP1 SLC9A7 JADE1 LIF ELAVL4 TBP SCAMP1 DES MSX1 ACHE SRSF4 ADNP DVL1 HLA-B
RBP1 DRD2 WNT6 MYRF FOSB CDK9 NOSTRIN JUP CYFIP1 PFN4 ATF1 GRIN2A MYF5 EZR GTF2I GDNF CCT3 PHF8 UACA ATCAY MAPK4 SRF DNMT3A PRMT5 ETS2
MCM8 PLEKHM3 PBX1 CCND1 E2F5 FOXA2 DYNC1I2 HOXB5 TBX5 CD63 SEPTIN5 CCT6A LYPD1 KPNA3 ADCY2 HOXA4 SYNJ2 MDM2 USP26 ZNF91 ADAM28 CTSA EPPIN ELAVL2 HOXB13
TTR TNNT2 DMRT1 LMNA TDG DVL2 FOXM1 MAP3K7 ETV5 LRRC4 CDSN PTEN DOCK4 U2AF1 TAB1 HOXA3 HIPK1 EPHB1 SMAD4 PFN2 SPTLC3 BMPR1A MAP3K12 TMOD3 MXD1
FOXA1 PFN1 RNF6 CD44 HSF1 CDKN1A SMAD2 E4F1 CHKA SOX17 MMP10 PXT1 FOLR1 HSPA9 TAGLN GSN ORAI1 MYC ELP3 MAPT PDLIM4 GRIN1 PEBP1 CYP26B1 SOX15
GAS1 ACTC1 SHROOM3 NOG HES5 PODXL INS YAP1 POMC NOTCH1 SALL2 ZNF699 FUBP1 SLC29A1 CCND2 MEF2D FST KDM3A SIX1 NCSTN SOX11 MC5R RBBP6 MLLT3 ZBTB14
CYP26C1 CCT5 GRIN2B SUZ12 TAL2 UBE4A NR2C1 CEND1 LAMP2 KLF13 PRPF19 LRP5 CHRNB2 B4GALNT1 CER1 AGRP SFPQ YWHAE APBB1 ELP2 ANXA5 TACC1 MYLK2 RNASEH2A MYO6
PAQR7 SH3RF1 RHOA UPF2 HSPA14 MLNR CALCA FGF8 ALDH1A2 CEBPB EMP3 USF1 ADAR CCNK TIE1 GTF2IRD1 KRT8 AQP1 CADM3 NR1D2 MEIS1 RBMY1A1 SMN2 TRPV1 NLE1
SYP DOT1L SLC29A2 CLDN15 CHAT AVPR2 H2AC20 H2AC18 H2AC19 AFF1 GRIK2 BANF1 CASP8 BSX HNMT PBX3 NGFR MT1M WAC RDH10 SAR1A RXRB FURIN SOX1 LIN9
VDR DIAPH2 ZKSCAN7 BAD PIGT NAA10 ST18 TAS2R38 EWSR1 DENR MS4A3 TCOF1 KITLG DKK3 WNT10A JUNB GLP1R KRAS TMX1 CELSR2 OSTM1 FGFR2 SNRNP200 COL4A6 HSP90AA1
E2F3 SPTB PRPH2 EMP1 CNR1 TNNI3 LMLN FKBP7 FKBP9 TLE3 NEFH IRF2 PCSK9 PPP1R3C NMS TSPO PDGFB FGF5 FOXC2 BAX TP53BP2 NKX3-1 TEAD4 EPHA6 LAMB1
MFAP5 UPK1B BMPR2 GALNT1 DAAM1 STEAP1 GPAM ABCB4 TRPV4 E2F6 CLDN5 TAF1L PDHX UTS2R HOXB3 E2F4 ACVR2A FKBP6 CUX2 GNAI2 FABP5 UBE2L3 FKBP3 SETX KDM5A
PAX7 PCSK6 SPAG9 MAGED1 MIR145 CCT4 DTNB SOX13 LMAN1 GAS2 MMP24 CDC34 WNT7A TRIM28 PAX4 ANOS1 TRIM24 RHAG ANXA11 PCYT1B HSPA1L NELL2 NSG2 LEF1 PBX2
BNIP2 LATS1 WNT8A BRD2 ZFYVE1 PGM2 GDAP1 FMN2 FNDC5 RANBP1 NPM1 SRSF3 CAVIN2 SLC29A3 CD151 TIAL1 TOB1 EFNB1 BMPER CCL4 TTK TAGLN2 PTPRA KDM5C NR3C1
HNRNPL DDX19B SLC39A6 ZNF423 MDK FZD1 SMARCC1 SOX3 FKBP10 SMARCA2 PRSS50 MECP2 RXRG UPK1A HRH1 TENT4A MAGEE1 KHK MSX2 ID2 CDK6 SLC22A4 RDX HDX PCGF2
HOXB9 RBPJ NEFM EPHB2 HDAC4 DPP6 KCNK18 DCTN2 TMOD1 TBPL1 CXCR1 CHRM4 TACR1 GREB1 TSPAN8 TEAD2 TOMM40 TNP1 MT1G NASP GM2A HOXB6 CASP6 ATP1A4 PIWIL2
SLC1A7 GLI3 GPR39 CLDN3 STX6 CD1E ADGRL4 CWC15 HHIP ELSPBP1 SLC28A1 APH1A SLC25A18 BACH2 LHX9 FASLG STIM1 TMOD4 RBBP9 M6PR SLC4A1 AXL SLC28A2 SLC37A4 ATP4A
TMPRSS11D POLR2A PRM2 BRS3 EIF4B SH2D3A DKKL1 GJB3 MTSS1 ATP1A1 HTR3A KCNE2 SHKBP1 SLC25A3 GRAP2 SLC6A2 VAV3 SSTR2 DSC2 HSPB7 TAF1 UPK2 LIM2 VIPR1 LMNB1
FOXH1 SDC3 GADD45A NECTIN2 SLC46A1 HSD17B1 ANPEP NDRG2 PMAIP1 PDCD4 ATRX SCTR HOXA10 OSBP STRA6 MUC7 DYNLT1 PGLYRP1 GATA5 KNG1 MAPK7 BDKRB1 DROSHA CLTB GAP43
DGCR8 KRT84 GFRA1 STIL KRT6A ALYREF PIWIL1 RTN1 ZNF85 OR10A4 GADD45G PCYT1A HLA-G CD59 UPK3A BUB1 GHSR SLC6A4 HRH4 SLC1A6 CDC37 CCND3 TNFRSF19 SOD2 HSD17B10
GRIA3 MLN GPR15 WNT11 SEPTIN3 SORT1 RNH1 PBK PTAFR TMPO PLOD1 RPS2 TFAP2B CIB1 CDC20 NPPA PRM1 DSC3 CDC25B SEBOX ZNF2 PKM HRH2 CDK4 ASPN
SPTLC2 LRP6 TACSTD2 MCOLN1 GIP PSAP TCF4 STAT5B EOMES PHGDH B2M ENPP2 NEUROG3 CD248 C5AR1 SAG PTGFR S100A4 IGFBP5 PRL CELSR1 CMKLR1 DNTT ETV2 BSG
TLR6 VCP MAST4 RREB1 JAM2 GPC6 NR4A1 GPRC6A MYCL SFRP4 NDUFB11 HSPA5 CR1 HDC MARCKS TPI1 BCL2 RBM3 GPC5 ELANE PHB1 SAT1 FCGR3A ZNF222 IFNA2
CYP17A1 FCGR1A BCAN IFNA21 CDKN1C HAND1 SLC6A11 RARRES2 ENO1 IFNA17 PTGDS BIRC3 CYTL1 DSP TBXA2R UNC5C STAT2 LAMC1 RERE RACK1 CASP9 TAP1 CIRBP MIXL1 NXN
SRD5A1 IL1RN FOSL2 FUCA1 DLX6 PIAS2 ZFX MUC2 NECTIN1 GPC4 ISL1 FZD8 FKBP2 MXD4 TRNAU1AP WNT8B SIAH2 MARCKSL1 SCRT1 B4GALT1 DIABLO KHSRP SORBS1 FZD10 CTNND2
SMN1 HOXC8 IRF7 FOSL1 KAT2B MXI1 LPCAT3 P2RX2 INA STIP1 ENG MAP4K4 DNASE1 GAD1 ID3 HDAC1 NFIB ESPN MACF1 EPHA2 RELA CTNNA1 MAX MYH10 PPARD
HSD17B3 UBTF APRT PALS1 CTBP2 SCGB1D1 AIFM1 NFIA FBP1 ARNT2 DUOX1 MAPK10 OXTR CELSR3 HAS2 RCOR1 TICAM2 PHB2 PXN LAX1 IFI30 DNM3 IL6ST THRA PPIA
TUBB RND3 CENPB RNF112 SGCE NUP214 GANC SLPI VEZF1 RALA ACVR1 PPARA MMP11 LDLR CNBP THRB ITGA6 LGALS3 GRIA4 CKAP2 IRF3 ESCO2 NFIC MAPK3 IHH
FZD2 SIRT7 NFIX JAM3 HIF3A PGR SIAH1 HES6 ASCL2 CRYZ CDH6 TRPM3 STX3 ESR2 LTF PVR SET S100A8 SORL1 KLF4 SIX5 MED1 ARID1A CLCN3 THBS4
TLE1 CUL3 EFNA2 MYBL2 PRC1 MYL3 PEG3 BRD4 PHEX PPA1 LALBA PRDX2 ERVW-1 H4C3 H4C2 H4C1 H4C6 H4C5 H4C4 H4C12 H4C11 H4C9 H4C8 H4C15 PRKAR2B
H4C14 MED28 SDHAF2 H4C13 H4C16 SLC16A1 ARTN ATP7B ATP12A IGFBP4 PTPN22 PTCH1 KLK7 NT5C TRIAP1 ADGRE5 EGR3 CASP7 APAF1 SP100 EPO XIAP GAD2 ACVR1B GUCY2C
TMSB10 PLS1 MIP F11R CYP1A1 NPR1 CDKN1B TMTC1 SNORA29 GCNT1 GNRH2 GSTA3 RORC CDON GSTA4 GSTA2 GRB7 TMEM132D RAE1 SLC1A2 NUP98 BCKDHB HNRNPU TSC22D3 GSTA1
NEXN CLCA4
